Organism: Homo sapiens
Source: Enrichr library Rare Diseases AutoRIF Gene Lists
Set type: genes associated with a disease
Resource: https://amp.pharm.mssm.edu/geneshot/

Genes (10):
- CHST6 (carbohydrate sulfotransferase 6)
- GLA (galactosidase alpha)
- COL8A2 (collagen type VIII alpha 2 chain)
- KRT12 (keratin 12)
- LCAT (lecithin-cholesterol acyltransferase)
- GSN (gelsolin)
- TLR3 (toll like receptor 3)
- KRT3 (keratin 3)
- TGFBI (transforming growth factor beta induced)
- INA (internexin neuronal intermediate filament protein alpha)

Set: Meesmann corneal dystrophy
